GO term: positive regulation of activin receptor signaling pathway
Species: Homo sapiens
Database: Gene Ontology annotations
Description: Any process that activates or increases the frequency, rate or extent of the activity of any activin receptor signaling pathway.
Identifier: GO:0032927
Synonyms: positive regulation of activin receptor signalling pathway; up regulation of activin receptor signaling pathway; up-regulation of activin receptor signaling pathway; upregulation of activin receptor signaling pathway
Parent terms: is a regulation of activin receptor signaling pathway; is a positive regulation of transmembrane receptor protein serine/threonine kinase signaling pathway
Regulates: positively regulates activin receptor signaling pathway
Aspect: biological process
Evidence codes: IDA direct assay; IEA electronic annotation; IMP mutant phenotype

Genes annotated directly (4):
- ACVR2A (activin A receptor type 2A): involved in, IDA PMID:12665502; IEA
- CSNK2B (casein kinase 2 beta): involved in, IMP (part of negative regulation of blood vessel endothelial cell migration) PMID:19592636
- ACVR1B (activin A receptor type 1B): involved in, IDA PMID:16720724
- ACVR2B (activin A receptor type 2B): involved in, IDA PMID:8622651; IEA
